UFM1 ligase activity
Xenopus tropicalis, Gene Ontology annotations

Catalysis of the transfer of UFM1 to a substrate protein via the reaction X-UFM1 + S = X + S-UFM1, where X is either an E2 or E3 enzyme, the X-UFM1 linkage is a thioester bond, and the S-UFM1 linkage is an isopeptide bond between the C-terminal amino acid of UFM1 and the epsilon-amino group of lysine residues in the substrate.

Identifier: GO:0061666
Parent terms: is a ubiquitin-like protein ligase activity; is a UFM1 transferase activity
Aspect: molecular function
Evidence codes: IEA electronic annotation

Genes annotated directly (1):
- ufl1 (UFM1-specific ligase 1): enables, IEA
